thymidine metabolic process
Gallus gallus, Gene Ontology annotations

The chemical reactions and pathways involving thymidine, deoxyribosylthymine thymine 2-deoxyriboside, a deoxynucleoside very widely distributed but occurring almost entirely as phosphoric esters in deoxynucleotides and deoxyribonucleic acid, DNA.

Identifier: GO:0046104
Synonyms: deoxyribosylthymine metabolic process; deoxyribosylthymine metabolism; thymidine metabolism
Parent terms: is a pyrimidine deoxyribonucleoside metabolic process
Child terms with annotated genes: thymidine biosynthetic process (1)
Aspect: biological process
Evidence codes: IEA electronic annotation; ISS sequence or structural similarity

Genes annotated directly (1):
- TK1 (thymidine kinase 1): involved in, IEA; ISS
